Intracerebral hemorrhage
Homo sapiens, Enrichr library PheWeb 2019

Set type: genes mapped to variants associated with a trait
Resource: http://pheweb.sph.umich.edu/

Genes (16):
BPNT2, CA10, CCDC112, DDIT4L, DYNC2I1, FAM110B, FP15737, KIT, NRIP1, PCDH10, RP11-389E17.1, SLC1A1, SLC25A37, SLC48A1, WWOX, XDH
